Organism: Homo sapiens
Source: miEAA, NPInter mature

microRNAs (124):
hsa-miR-625-3p, hsa-miR-369-3p, hsa-miR-195-3p, hsa-miR-16-2-3p, hsa-miR-224-3p, hsa-miR-411-3p, hsa-miR-2054, hsa-miR-543, hsa-miR-190a-5p, hsa-miR-140-3p, hsa-miR-494-3p, hsa-miR-23b-3p, hsa-miR-485-3p, hsa-miR-548t-5p, hsa-miR-1264, hsa-miR-505-3p, hsa-miR-144-3p, hsa-miR-3168, hsa-miR-23a-3p, hsa-miR-3134, hsa-miR-218-2-3p, hsa-miR-1271-5p, hsa-miR-4309, hsa-miR-549a-3p, hsa-miR-1248,
hsa-miR-2053, hsa-miR-466, hsa-miR-20b-3p, hsa-miR-218-1-3p, hsa-miR-299-3p, hsa-miR-3153, hsa-miR-3117-3p, hsa-miR-1255b-5p, hsa-miR-412-3p, hsa-miR-802, hsa-miR-3143, hsa-miR-26a-2-3p, hsa-miR-22-3p, hsa-miR-3171, hsa-miR-541-3p, hsa-miR-508-3p, hsa-miR-374a-3p, hsa-miR-548c-3p, hsa-miR-452-3p, hsa-miR-522-3p, hsa-miR-516b-3p, hsa-miR-132-3p, hsa-miR-569, hsa-miR-548u, hsa-miR-3148,
hsa-miR-15b-3p, hsa-miR-1179, hsa-miR-4328, hsa-miR-194-5p, hsa-miR-26a-1-3p, hsa-miR-570-3p, hsa-miR-3133, hsa-miR-212-3p, hsa-miR-605-5p, hsa-miR-1272, hsa-miR-373-3p, hsa-miR-1255a, hsa-miR-629-3p, hsa-miR-219a-2-3p, hsa-miR-432-3p, hsa-miR-15b-5p, hsa-miR-186-3p, hsa-miR-3065-3p, hsa-miR-323a-3p, hsa-miR-4310, hsa-miR-4263, hsa-miR-1265, hsa-miR-379-3p, hsa-miR-656-3p, hsa-miR-155-3p,
hsa-miR-193b-3p, hsa-miR-410-3p, hsa-miR-4317, hsa-miR-302d-3p, hsa-miR-96-3p, hsa-miR-106b-3p, hsa-miR-92a-2-5p, hsa-miR-590-3p, hsa-miR-551b-3p, hsa-miR-630, hsa-miR-130a-3p, hsa-miR-581, hsa-miR-574-3p, hsa-miR-637, hsa-miR-222-3p, hsa-miR-3173-3p, hsa-miR-654-3p, hsa-miR-3198, hsa-miR-576-3p, hsa-miR-934, hsa-miR-3074-3p, hsa-miR-584-5p, hsa-miR-29b-1-5p, hsa-miR-651-5p, hsa-miR-616-3p,
hsa-miR-221-3p, hsa-miR-544a, hsa-miR-331-3p, hsa-miR-653-5p, hsa-miR-578, hsa-miR-302b-3p, hsa-miR-3170, hsa-miR-659-3p, hsa-miR-29b-2-5p, hsa-miR-374b-3p, hsa-miR-3145-3p, hsa-miR-888-3p, hsa-miR-493-3p, hsa-miR-582-3p, hsa-miR-409-3p, hsa-miR-520f-3p, hsa-miR-371a-3p, hsa-miR-532-3p, hsa-miR-548n, hsa-miR-1244, hsa-miR-122-3p, hsa-miR-33a-3p, hsa-miR-940, hsa-miR-4305

microRNA set: HDGFRP3
